ganglionic eminence (part 4 of 4)
Mus musculus, Alliance of Genome Resources curated wild-type expression

Identifier: EMAPA:32665
Parent terms: part of telencephalon
Child terms with annotated genes: caudal ganglionic eminence (165); lateral ganglionic eminence (236); medial ganglionic eminence (268); ganglionic eminence mantle zone (61); ganglionic eminence marginal zone (18); ganglionic eminence subventricular zone (81); ganglionic eminence ventricular zone (102)
Aspect: anatomical structure

Genes expressed here, continued:
- Ifi44: (TS23, RNA in situ) PMID:16602821
- Ccnd2: (TS22, immunohistochemistry) PMID:16627858; (TS24, RNA in situ) PMID:20436479; 3 more
- Usp27x: (TS23, RNA in situ) PMID:16602821
- Ncam1: (TS23, RNA in situ) PMID:16602821
- 6430548M08Rik: (TS20, RNA in situ) PMID:20436479; (TS22, RNA in situ) PMID:20436479; 1 more
- Pcyt1b: (TS23, RNA in situ) PMID:16602821
- Nr2f6 (nuclear receptor subfamily 2, group F, member 6): (TS23, RNA in situ) PMID:16602821
- Dvl1: (TS23, RNA in situ) PMID:16602821
- Dok1: (TS23, RNA in situ) PMID:16602821
- Rps6ka3: (TS23, RNA in situ) PMID:16602821
- Pou3f2: (TS23, RNA in situ) PMID:19386638
- Ints5: (TS20, RNA in situ) PMID:20436479; (TS22, RNA in situ) PMID:20436479; 1 more
- Ltbp1 (latent transforming growth factor beta binding protein 1): (TS24, RNA in situ) PMID:20436479; (TS22, RNA in situ) PMID:20436479; 1 more
- Npr3: (TS23, RNA in situ) PMID:16602821
- Ahctf1: (TS23, RNA in situ) PMID:16602821
- Sort1: (TS23, RNA in situ) PMID:16602821
- Aldoc: (TS23, RNA in situ) PMID:16602821
- Tuba8: (TS23, RNA in situ) PMID:19896110
- Ercc4: (TS23, RNA in situ) PMID:16602821
- Galnt1: (TS23, RNA in situ) PMID:16602821
- Dhcr24: (TS23, RNA in situ) PMID:16602821
- Arpc1a: (TS23, RNA in situ) PMID:16602821
- Nomo1: (TS23, RNA in situ) PMID:16602821
- Agt: (TS23, RNA in situ) PMID:16602821
- Cpt1c: (TS23, RNA in situ) PMID:16602821
- Fmo3: (TS23, RNA in situ) PMID:16602821
- Cacna1g: (TS23, RNA in situ) PMID:16602821
- Glud1: (TS23, RNA in situ) PMID:16602821
- Ess2: (TS23, RNA in situ) PMID:16602821
- Dlx1: (TS24, RNA in situ) PMID:20436479; (TS20, RNA in situ) PMID:21875655; 12 more
- Oosp2: (TS23, RNA in situ) PMID:16602821
- Rian: (TS23, RNA in situ) PMID:16602821
- Dlx3 (distal-less homeobox 3): (TS23, RNA in situ) PMID:16602821
- Nefm: (TS25, immunohistochemistry) PMID:12950086
- Ypel2: (TS20, RNA in situ) PMID:20436479; (TS22, RNA in situ) PMID:20436479; 1 more
- Rptor (regulatory associated protein of MTOR, complex 1): (TS23, RNA in situ) PMID:16602821
- Cbln4: (TS23, RNA in situ) PMID:16602821
- Pafah1b2: (TS21, RNA in situ) PMID:20725507
- Pla2g4c: (TS23, RNA in situ) PMID:16602821
- Npy2r: (TS23, RNA in situ) PMID:16602821
- Epha6: (TS23, RNA in situ) PMID:16602821
- Hcrt: (TS23, RNA in situ) PMID:16602821
- Ephb6: (TS23, RNA in situ) PMID:16602821
- Sema6a: (TS20, RNA in situ) PMID:20436479; (TS22, RNA in situ) PMID:20436479; 1 more
- Gabra1: (TS23, RNA in situ) PMID:16602821
- Sf1: (TS23, RNA in situ) PMID:16602821
- Zbtb20: (TS23, RNA in situ) PMID:16602821
- Pla2r1: (TS23, RNA in situ) PMID:16602821
- Hmgn2: (TS21, immunohistochemistry) PMID:31699896; (TS25, immunohistochemistry) PMID:31699896; 2 more
- Psma6 (proteasome subunit alpha 6): (TS23, RNA in situ) PMID:16602821
- H2-Aa: (TS23, RNA in situ) PMID:16602821
- Clcn1: (TS23, RNA in situ) PMID:16602821
- Pecam1: (TS23, RNA in situ) PMID:16602821
- Nes: (TS22, RNA in situ) PMID:21194568; (TS26, RNA in situ) PMID:38411929; 5 more
- Cnmd: (TS23, RNA in situ) PMID:16602821
- Jmjd6 (jumonji domain containing 6): (TS23, RNA in situ) PMID:16602821
- Lzts3: (TS23, RNA in situ) PMID:16602821
- Elavl4: (TS23, RNA in situ) PMID:16602821
- Foxp1: (TS22, immunohistochemistry) PMID:12687690; (TS24, immunohistochemistry) PMID:12687690
- Nup50: (TS23, RNA in situ) PMID:16602821
- Hhex: (TS23, RNA in situ) PMID:16602821
- Ackr4: (TS23, RNA in situ) PMID:16602821
- Ddr1: (TS23, RNA in situ) PMID:16602821
- Rnf130: (TS23, RNA in situ) PMID:16602821
- Pfkfb4: (TS23, RNA in situ) PMID:16602821
- Gcm2: (TS23, RNA in situ) PMID:16602821
- Utngn1: (TS21, northern) PMID:23027973; (TS21, RT-PCR) PMID:23027973; 1 more
- Eomes: (TS23, RNA in situ) PMID:19386638; (TS23, RNA in situ) PMID:16602821; 1 more
- Acp1: (TS23, RNA in situ) PMID:16602821
- Cryab: (TS23, RNA in situ) PMID:16602821
- Rnpepl1: (TS23, RNA in situ) PMID:16602821
- Nudt21: (TS23, RNA in situ) PMID:16602821
- Ntn1: (TS23, RNA in situ) PMID:16602821; (TS23, RNA in situ) PMID:10381568; 3 more
- Btg4: (TS23, RNA in situ) PMID:16602821
- Bhlhe23: (TS21, RNA in situ) PMID:11863370
- Zfta: (TS22, RNA in situ) PMID:20436479; (TS24, RNA in situ) PMID:20436479; 1 more
- Gas1: (TS23, RNA in situ) PMID:16602821
- Id2: (TS20, RNA in situ) PMID:19386638
- Fzd4: (TS20, RNA in situ) PMID:17582687
- Fem1b: (TS22, RNA in situ) PMID:20436479; (TS20, RNA in situ) PMID:20436479; 2 more
- Tyr: (TS23, RNA in situ) PMID:16602821
- Apoc2: (TS23, RNA in situ) PMID:16602821
- Met: (TS23, RNA in situ) PMID:16602821
- Dvl2: (TS23, RNA in situ) PMID:16602821
- Pdpk1: (TS23, RNA in situ) PMID:16602821
- Slc18a2: (TS22, RNA in situ) PMID:30635555
- Dusp2: (TS23, RNA in situ) PMID:16602821
- Slc12a2: (TS20, RNA in situ) PMID:11287208
- Ccr9: (TS23, RNA in situ) PMID:16602821
- Ctsc: (TS23, RNA in situ) PMID:16602821
- Dguok: (TS23, RNA in situ) PMID:16602821
- Chst14: (TS21, RT-PCR) PMID:18079434
- Gabrr3: (TS23, RNA in situ) PMID:16602821
- Myo10: (TS23, RNA in situ) PMID:16602821
- Sfrp2: (TS24, RNA in situ) PMID:20436479; (TS20, RNA in situ) PMID:20436479; 1 more
- Sox11: (TS22, RNA in situ) PMID:20436479; (TS23, RNA in situ) PMID:16602821; 3 more
- Ctnnb1 (catenin beta 1): (TS24, RNA in situ) PMID:20436479; (TS20, RNA in situ) PMID:20436479; 1 more
- Dapk1: (TS23, RNA in situ) PMID:16602821
- Sez6: (TS21, RNA in situ) PMID:12351182; (TS24, RNA in situ) PMID:20436479; 4 more
- Edf1: (TS23, RNA in situ) PMID:16602821
- Vsnl1: (TS23, RNA in situ) PMID:16602821
- Zfp445: (TS24, RNA in situ) PMID:20436479; (TS20, RNA in situ) PMID:20436479; 1 more
- Ddr2: (TS23, RNA in situ) PMID:16602821
- Psen2 (presenilin 2): (TS23, RNA in situ) PMID:16602821
- Tpp1: (TS23, RNA in situ) PMID:16602821
- Tbx3: (TS23, RNA in situ) PMID:16602821
- Drd2: (TS23, RNA in situ) PMID:16602821
- Drosha: (TS23, RNA in situ) PMID:16602821
- Abcb8: (TS23, RNA in situ) PMID:16602821
- Per1: (TS23, RNA in situ) PMID:16602821; (TS22, RNA in situ) PMID:20436479; 2 more
- Cnr2: (TS23, RNA in situ) PMID:16602821
- Tmem9: (TS23, RNA in situ) PMID:16602821
- Ebf2: (TS23, RNA in situ) PMID:16602821
- Egfr: (TS23, RNA in situ) PMID:16602821; (TS22, western) PMID:22445366
- Pak6: (TS23, RNA in situ) PMID:16602821
- Tube1: (TS23, RNA in situ) PMID:16602821
- Mbd4: (TS23, RNA in situ) PMID:16602821
- Edar: (TS20, RNA in situ) PMID:12972005
- Shh: (TS20, RNA in situ) PMID:21192082; (TS23, RNA in situ) PMID:16602821
- Chst3: (TS21, RT-PCR) PMID:18079434
- Cacna2d2: (TS23, RNA in situ) PMID:16602821
- Itsn2: (TS23, RNA in situ) PMID:16602821
- Ctsl: (TS23, RNA in situ) PMID:16602821
- Cmklr1: (TS23, RNA in situ) PMID:16602821
- Cxcl5: (TS23, RNA in situ) PMID:16602821
- Adsl: (TS23, RNA in situ) PMID:16602821
- Trpv5: (TS23, RNA in situ) PMID:16602821
- Rhbdl3: (TS23, RNA in situ) PMID:16602821
- Chac1: (TS20, western) PMID:22445366; (TS24, RNA in situ) PMID:22445366; 4 more
- Arfgef3: (TS23, RNA in situ) PMID:16602821
- Insig2 (insulin induced gene 2): (TS23, RNA in situ) PMID:16602821
- Glo1: (TS23, RNA in situ) PMID:16602821
- En2: (TS23, RNA in situ) PMID:16602821
- Ptpn5: (TS23, RNA in situ) PMID:16602821
- Dlg4 (discs large MAGUK scaffold protein 4): (TS23, RNA in situ) PMID:16602821
- Cd200: (TS23, RNA in situ) PMID:16602821
- Srrm1: (TS23, RNA in situ) PMID:16602821
- Tspo (translocator protein): (TS23, RNA in situ) PMID:16602821
- Cdh6: (TS23, RNA in situ) PMID:16602821; (TS20, RNA in situ) PMID:9126293
- Gdnf: (TS23, RNA in situ) PMID:16602821
- Camta1: (TS23, RNA in situ) PMID:16602821
- Aff3: (TS23, RNA in situ) PMID:16602821
- Ctsk (cathepsin K): (TS23, RNA in situ) PMID:16602821
- Lrfn5: (TS23, RNA in situ) PMID:16602821
- Dusp4: (TS22, RNA in situ) PMID:20436479; (TS20, RNA in situ) PMID:20436479; 1 more
- Ank1: (TS23, RNA in situ) PMID:16602821
- Chrnb4: (TS23, RNA in situ) PMID:16602821
- Nxf1: (TS22, RNA in situ) PMID:21966449
- Pdgfra: (TS22, RNA in situ) PMID:38411929
- Dnajb1: (TS23, RNA in situ) PMID:16602821
- Notch3: (TS23, RNA in situ) PMID:16602821
- Ankrd54: (TS23, RNA in situ) PMID:16602821
- Limd2: (TS23, RNA in situ) PMID:16602821
- Chrnb3: (TS23, RNA in situ) PMID:16602821
- Nrep: (TS23, RNA in situ) PMID:16602821
- Cdh1: (TS23, RNA in situ) PMID:16602821
- Dnal4: (TS23, RNA in situ) PMID:16602821
- Hif1a: (TS23, RNA in situ) PMID:16602821
- Api5: (TS23, RNA in situ) PMID:16602821
- Pyroxd1: (TS23, RNA in situ) PMID:16602821
- Bcl11a: (TS23, RNA in situ) PMID:19386638
- Luc7l3: (TS23, RNA in situ) PMID:16602821
- Bmpr2: (TS23, RNA in situ) PMID:16602821
- Tph2: (TS23, RNA in situ) PMID:16602821
- Dkk3: (TS25, RNA in situ) PMID:15527894; (TS22, RNA in situ) PMID:20436479; 2 more
- Mef2c: (TS23, RNA in situ) PMID:19386638; (TS23, RNA in situ) PMID:16602821
- Rasgrf1: (TS23, RNA in situ) PMID:16602821; (TS22, RNA in situ) PMID:20436479; 2 more
- Gp1bb: (TS23, RNA in situ) PMID:16602821
- Ust: (TS21, RT-PCR) PMID:18079434
- Mthfr: (TS23, RNA in situ) PMID:16602821
- Slc35h1: (TS23, RNA in situ) PMID:16602821
- Enpp2: (TS23, RNA in situ) PMID:16602821
- Phactr4: (TS23, RNA in situ) PMID:16602821
- Efnb2: (TS23, RNA in situ) PMID:16602821
- Acvr2a: (TS23, RNA in situ) PMID:16602821
- Stat5a: (TS23, RNA in situ) PMID:16602821
- Mfap2: (TS23, RNA in situ) PMID:16602821
- Mtor: (TS23, RNA in situ) PMID:16602821
- Glce: (TS23, RNA in situ) PMID:16602821
- Sorbs1: (TS23, RNA in situ) PMID:16602821
- Dgcr6: (TS23, RNA in situ) PMID:16602821
- Slc43a3: (TS23, RNA in situ) PMID:16602821
- Crxos: (TS23, RNA in situ) PMID:16602821
- Insm2: (TS23, RNA in situ) PMID:16602821
- Dscaml1: (TS22, RNA in situ) PMID:12051741; (TS20, RNA in situ) PMID:12051741
- Kcnab2: (TS23, RNA in situ) PMID:16602821
- Cab39l: (TS23, RNA in situ) PMID:16602821
- Dlx2: (TS20, immunohistochemistry) PMID:21875655; (TS20, immunohistochemistry) PMID:7965042; 17 more
- Myc: (TS23, RNA in situ) PMID:16602821
- Sod1: (TS23, RNA in situ) PMID:16602821
- Sox4: (TS22, RNA in situ) PMID:20436479; (TS24, RNA in situ) PMID:20436479; 1 more
- Celsr3: (TS22, RNA in situ) PMID:16487141; (TS23, RNA in situ) PMID:16602821
- Neurog1: (TS21, northern) PMID:23027973; (TS22, RNA in situ) PMID:20436479; 3 more
- Camk1g: (TS23, RNA in situ) PMID:16602821
- Eef1b2: (TS23, RNA in situ) PMID:16602821
- Bnip3: (TS23, RNA in situ) PMID:16602821
- Setdb1: (TS23, RNA in situ) PMID:16602821
- Erbb2 (erb-b2 receptor tyrosine kinase 2): (TS20, RNA in situ) PMID:20436479; (TS24, RNA in situ) PMID:20436479; 1 more
- Nae1: (TS23, RNA in situ) PMID:16602821
- Mcfd2: (TS23, RNA in situ) PMID:16602821
- Spag9 (sperm associated antigen 9): (TS23, RNA in situ) PMID:16602821
- Cend1: (TS22, immunohistochemistry) PMID:15548196
- Tmed4: (TS23, RNA in situ) PMID:16602821
- H2ac25: (TS24, RNA in situ) PMID:20436479; (TS22, RNA in situ) PMID:20436479; 1 more
- Atp6v0c: (TS23, RNA in situ) PMID:16602821
- Bptf: (TS23, RNA in situ) PMID:16602821
- Cyp19a1: (TS23, RNA in situ) PMID:16602821
- Lrrn3 (leucine rich repeat protein 3, neuronal): (TS23, RNA in situ) PMID:16602821
- Gal (galanin and GMAP prepropeptide): (TS23, RNA in situ) PMID:16602821
- Adra2a: (TS23, RNA in situ) PMID:16602821
- Axin1: (TS20, RNA in situ) PMID:20436479; (TS24, RNA in situ) PMID:20436479; 1 more
- Avpr1a: (TS23, RNA in situ) PMID:16602821
- Gpr50: (TS24, RNA in situ) PMID:20436479; (TS20, RNA in situ) PMID:20436479; 1 more
- Tubb3: (TS21, immunohistochemistry) PMID:10781944; (TS26, immunohistochemistry) PMID:34943873; 5 more
- Pten: (TS23, RNA in situ) PMID:16602821
- Adgrl1 (adhesion G protein-coupled receptor L1): (TS23, RNA in situ) PMID:16602821
- Ndp: (TS23, knock-in reporter) PMID:21055480
- Tnfsf10 (tumor necrosis factor (ligand) superfamily, member 10): (TS23, RNA in situ) PMID:16602821
- Mast2: (TS23, RNA in situ) PMID:16602821
- Csnk1d: (TS23, RNA in situ) PMID:16602821
- Ccdc91: (TS23, RNA in situ) PMID:16602821
- Tph1: (TS23, RNA in situ) PMID:16602821
- Cimip2c: (TS23, RNA in situ) PMID:16602821
- Bahcc1: (TS23, RNA in situ) PMID:16602821
- S100a10: (TS23, RNA in situ) PMID:16602821
- Fzd3: (TS22, RNA in situ) PMID:20436479; (TS20, RNA in situ) PMID:20436479; 1 more
- Fabp4: (TS23, RNA in situ) PMID:16602821
- Ncan: (TS24, RNA in situ) PMID:20436479; (TS22, RNA in situ) PMID:20436479; 1 more
- Zic1: (TS23, RNA in situ) PMID:19386638; (TS23, RNA in situ) PMID:16602821
- Foxd1: (TS23, RNA in situ) PMID:16602821; (TS22, RNA in situ) PMID:20436479; 2 more
- Slc17a6: (TS22, RNA in situ) PMID:20436479; (TS20, RNA in situ) PMID:20436479; 1 more
- S1pr4: (TS23, RNA in situ) PMID:16602821
- Ralgapb: (TS23, RNA in situ) PMID:16602821
- Ppp1cc: (TS23, RNA in situ) PMID:16602821
- Cnot1: (TS23, RNA in situ) PMID:16602821
- Kctd18: (TS23, RNA in situ) PMID:16602821
- Itm2c: (TS23, RNA in situ) PMID:16602821
- Kif17: (TS23, RNA in situ) PMID:16602821
- Efnb3: (TS23, RNA in situ) PMID:16602821
- Avpr2: (TS23, RNA in situ) PMID:16602821
- Dclk2: (TS22, RNA in situ) PMID:18075264
- Maged1: (TS23, RNA in situ) PMID:19386638
- Agap1 (ArfGAP with GTPase domain, ankyrin repeat and PH domain 1): (TS23, RNA in situ) PMID:16602821
- Ackr1: (TS23, RNA in situ) PMID:16602821
- Gsc2: (TS23, RNA in situ) PMID:16602821
- Tagln3: (TS23, RNA in situ) PMID:16602821
- Rbpms2: (TS22, RNA in situ) PMID:20436479; (TS20, RNA in situ) PMID:20436479; 1 more
- Gli3: (TS22, RNA in situ) PMID:20436479; (TS24, RNA in situ) PMID:20436479; 2 more
- Wnt7b: (TS24, RNA in situ) PMID:20436479; (TS22, RNA in situ) PMID:20436479; 1 more
- Lrfn2: (TS23, RNA in situ) PMID:16602821
- Gfap: (TS23, RNA in situ) PMID:16602821
- Dnmt3a: (TS23, RNA in situ) PMID:16602821
- Pkd1: (TS23, RNA in situ) PMID:16602821
- Abcb6: (TS23, RNA in situ) PMID:16602821
- Ntng2: (TS22, RNA in situ) PMID:20436479; (TS24, RNA in situ) PMID:20436479; 1 more
- Fscn1: (TS24, RNA in situ) PMID:15465486
- Vcam1: (TS23, RNA in situ) PMID:16602821
- Lepr: (TS23, RNA in situ) PMID:16602821
- Pak3: (TS22, RNA in situ) PMID:20436479; (TS24, RNA in situ) PMID:20436479; 2 more
- Nlgn3: (TS23, RNA in situ) PMID:16602821
- Ikzf4: (TS23, RNA in situ) PMID:16602821
- Colgalt2: (TS23, RNA in situ) PMID:16602821
- Cbln1: (TS23, RNA in situ) PMID:16602821
- Zfp385a: (TS23, RNA in situ) PMID:16602821
- Gsk3a: (TS23, RNA in situ) PMID:16602821
- Lims1: (TS23, RNA in situ) PMID:16602821
- G2e3: (TS24, RNA in situ) PMID:20436479; (TS20, RNA in situ) PMID:20436479; 1 more
- Ehhadh (enoyl-Coenzyme A, hydratase/3-hydroxyacyl Coenzyme A dehydrogenase): (TS23, RNA in situ) PMID:16602821
- Avp: (TS20, RNA in situ) PMID:20436479; (TS22, RNA in situ) PMID:20436479; 1 more
- Parp9: (TS23, RNA in situ) PMID:16602821
- Thrsp: (TS20, RNA in situ) PMID:20436479; (TS23, RNA in situ) PMID:16602821; 2 more
- Dut (deoxyuridine triphosphatase): (TS23, RNA in situ) PMID:16602821
- Atr: (TS23, RNA in situ) PMID:16602821
- Meis2: (TS21, RNA in situ) PMID:9337137
- Bclaf3 (Bclaf1 and Thrap3 family member 3): (TS23, RNA in situ) PMID:16602821
- Grk2: (TS23, RNA in situ) PMID:16602821
- Sirt6: (TS23, RNA in situ) PMID:16602821
- Ptpru: (TS22, RNA in situ) PMID:20436479; (TS24, RNA in situ) PMID:20436479; 1 more
- Adamts2 (ADAM metallopeptidase with thrombospondin type 1 motif 2): (TS20, RNA in situ) PMID:20436479; (TS22, RNA in situ) PMID:20436479; 1 more
- Astn2: (TS23, RNA in situ) PMID:16602821
- Ephb1: (TS23, RNA in situ) PMID:16602821
- Cdr2: (TS23, RNA in situ) PMID:16602821
- Maf: (TS23, RNA in situ) PMID:19386638
- Nrip1: (TS23, RNA in situ) PMID:16602821
- Nrip2 (nuclear receptor interacting protein 2): (TS20, RNA in situ) PMID:20436479; (TS22, RNA in situ) PMID:20436479; 1 more
- Wnt3a: (TS20, RNA in situ) PMID:20436479; (TS22, RNA in situ) PMID:20436479; 2 more
- Sparcl1: (TS23, RNA in situ) PMID:16602821
- Nr4a2: (TS23, RNA in situ) PMID:16602821
- Fem1a: (TS23, RNA in situ) PMID:16602821
- Setbp1: (TS23, RNA in situ) PMID:16602821
- Mbd3: (TS23, RNA in situ) PMID:16602821
- Nexmif: (TS22, RNA in situ) PMID:20436479; (TS20, RNA in situ) PMID:20436479; 1 more
- S1pr5: (TS23, RNA in situ) PMID:16602821
- Csnk1g1: (TS23, RNA in situ) PMID:16602821
- Th: (TS23, RNA in situ) PMID:16602821
- Vax1: (TS22, RNA in situ) PMID:20436479; (TS21, RNA in situ) PMID:9636075; 3 more
- Vegfb: (TS23, RNA in situ) PMID:16602821
- Nnat: (TS23, RNA in situ) PMID:16602821
- Aatf: (TS23, RNA in situ) PMID:16602821
- Grid1: (TS23, RNA in situ) PMID:16602821
- Mlst8: (TS23, RNA in situ) PMID:16602821
- Notch4: (TS23, RNA in situ) PMID:16602821
- Sox8: (TS20, RNA in situ) PMID:11564878
- Abhd5: (TS23, RNA in situ) PMID:16602821
- Lynx1: (TS23, RNA in situ) PMID:16602821
- Chrna7: (TS23, RNA in situ) PMID:16602821
- Myt1l (myelin transcription factor 1-like): (TS23, RNA in situ) PMID:16602821; (TS20, RNA in situ) PMID:9130664
- Akt2: (TS23, RNA in situ) PMID:16602821
- Pitpnc1: (TS23, RNA in situ) PMID:16602821
- Guca1a: (TS23, RNA in situ) PMID:16602821
- Foxo4: (TS23, RNA in situ) PMID:19386638; (TS23, RNA in situ) PMID:16602821
- Sec23a: (TS23, RNA in situ) PMID:16602821
- Bok: (TS23, RNA in situ) PMID:16602821
- Tnc: (TS23, RNA in situ) PMID:16602821; (TS22, RNA in situ) PMID:9856459
- Ccnt1: (TS23, RNA in situ) PMID:16602821
- Ppp1r11: (TS23, RNA in situ) PMID:16602821
- Pisd: (TS23, RNA in situ) PMID:16602821
- Brdt: (TS23, RNA in situ) PMID:16602821
- Tnk2: (TS23, RNA in situ) PMID:16602821; (TS20, RNA in situ) PMID:16750431; 2 more
- Lsamp: (TS22, RNA in situ) PMID:20436479; (TS24, RNA in situ) PMID:20436479; 1 more
- Casr: (TS23, RNA in situ) PMID:16602821
- Hdac3: (TS23, RNA in situ) PMID:16602821
- Cds2: (TS23, RNA in situ) PMID:16602821
- Leng8: (TS23, RNA in situ) PMID:16602821
- Cxxc1: (TS23, RNA in situ) PMID:16602821
- Sp8: (TS20, RNA in situ) PMID:19386638
- Sin3a: (TS23, RNA in situ) PMID:16602821
- Pitx2: (TS22, RNA in situ) PMID:20436479; (TS20, RNA in situ) PMID:20436479; 1 more
- Clcn2: (TS23, RNA in situ) PMID:16602821
- Dusp18: (TS23, RNA in situ) PMID:16602821
- Artn: (TS23, RNA in situ) PMID:16602821
- Tspan14: (TS23, RNA in situ) PMID:16602821
- Rmst: (TS24, RNA in situ) PMID:20436479; (TS20, RNA in situ) PMID:20436479; 1 more
- Adnp: (TS23, RNA in situ) PMID:16602821
- Hdac5: (TS23, RNA in situ) PMID:16602821
- Sprr2a1: (TS23, RNA in situ) PMID:16602821
- Thoc2l: (TS23, RNA in situ) PMID:16602821
- Atg16l1: (TS23, RNA in situ) PMID:16602821
- Sfswap: (TS23, RNA in situ) PMID:16602821
- Zic2: (TS22, RNA in situ) PMID:20436479; (TS24, RNA in situ) PMID:20436479; 1 more
- Mndal: (TS23, RNA in situ) PMID:16602821
- Atp5mf: (TS23, RNA in situ) PMID:16602821
- Fth1: (TS23, RNA in situ) PMID:16602821
- Uncx: (TS23, RNA in situ) PMID:16602821
- Pcdh12: (TS23, RNA in situ) PMID:16602821
- Rpn1: (TS22, RNA in situ) PMID:21966449
- Actg1: (TS23, RNA in situ) PMID:16602821
- Mir484: (TS22, RNA in situ) PMID:27378146
- Hira: (TS23, RNA in situ) PMID:16602821
- Scrt2: (TS23, RNA in situ) PMID:16602821
- Sema4a: (TS23, RNA in situ) PMID:16602821
- Aldh7a1: (TS23, RNA in situ) PMID:16602821
- Elp3: (TS24, western) PMID:19185337
- Casp8: (TS23, RNA in situ) PMID:16602821
- Bmp3: (TS23, RNA in situ) PMID:16602821
- Tbc1d17: (TS23, RNA in situ) PMID:16602821
- Nr2f1: (TS21, RNA in situ) PMID:15548577; (TS21, immunohistochemistry) PMID:15548577; 1 more
- Galnt5 (polypeptide N-acetylgalactosaminyltransferase 5): (TS23, RNA in situ) PMID:16602821
- Gsk3b: (TS23, RNA in situ) PMID:16602821
- Cacng7: (TS23, RNA in situ) PMID:16602821
- Arvcf: (TS23, RNA in situ) PMID:16602821
- Scrt1: (TS23, RNA in situ) PMID:16602821
- Cntfr: (TS22, RNA in situ) PMID:20436479; (TS20, RNA in situ) PMID:20436479; 2 more
- Hbb-bs: (TS23, RNA in situ) PMID:16602821
- Aspm: (TS23, RNA in situ) PMID:16602821
- Reep3: (TS22, RNA in situ) PMID:21345367
- Ldb1: (TS23, RNA in situ) PMID:16602821
- Zfp961: (TS23, RNA in situ) PMID:16602821
- Asah1: (TS23, RNA in situ) PMID:16602821
- Dynlrb1: (TS23, RNA in situ) PMID:16602821
- Ntn4: (TS23, RNA in situ) PMID:16602821
- Brd7: (TS23, RNA in situ) PMID:16602821
- Tub: (TS20, RNA in situ) PMID:9700199
- Cdc45: (TS23, RNA in situ) PMID:16602821
- Epha8: (TS22, RNA in situ) PMID:20436479; (TS23, RNA in situ) PMID:16602821; 2 more
- Lamc1: (TS23, RNA in situ) PMID:16602821
- Cfh (complement component factor h): (TS23, RNA in situ) PMID:16602821
- Septin6 (septin 6): (TS23, RNA in situ) PMID:16602821
- Hgsnat: (TS23, RNA in situ) PMID:16602821
- Ttr: (TS23, RNA in situ) PMID:16602821
- Rab23: (TS23, RNA in situ) PMID:16602821
- Lamc3: (TS23, RNA in situ) PMID:16602821
- Mertk: (TS23, RNA in situ) PMID:16602821
- Sipa1l1: (TS20, RNA in situ) PMID:20436479; (TS22, RNA in situ) PMID:20436479; 1 more
- Fgfr3: (TS23, RNA in situ) PMID:16602821
- Slc32a1 (solute carrier family 32 (GABA vesicular transporter), member 1): (TS23, RNA in situ) PMID:16602821; (TS23, RNA in situ) PMID:19386638; 2 more
- Erbb4: (TS22, RNA in situ) PMID:34321999; (TS23, RNA in situ) PMID:19386638
- Enah: (TS23, RNA in situ) PMID:16602821
- Cnnm2: (TS23, RNA in situ) PMID:16602821
- Fst: (TS20, RNA in situ) PMID:20436479; (TS22, RNA in situ) PMID:20436479; 1 more
- Ptch1: (TS20, RNA in situ) PMID:19036983; (TS23, RNA in situ) PMID:16602821
- Akap10: (TS23, RNA in situ) PMID:16602821
- Cxcl15: (TS23, RNA in situ) PMID:16602821
- Gmppa: (TS23, RNA in situ) PMID:16602821
- Chst15: (TS21, RT-PCR) PMID:18079434
- Notch1: (TS24, RNA in situ) PMID:22445366; (TS22, western) PMID:22445366; 2 more
- Rax: (TS22, RNA in situ) PMID:20436479; (TS20, RNA in situ) PMID:20436479; 1 more
- Cdc73 (cell division cycle 73, Paf1/RNA polymerase II complex component): (TS23, RNA in situ) PMID:16602821
- Fgf11: (TS23, RNA in situ) PMID:16602821
- Cldn1: (TS23, RNA in situ) PMID:16602821
- Ednrb: (TS23, RNA in situ) PMID:16602821
- Krt19: (TS23, RNA in situ) PMID:16602821
- Zfp503: (TS23, RNA in situ) PMID:19386638
- Drd5: (TS23, RNA in situ) PMID:16602821
- Cln8: (TS23, RNA in situ) PMID:16602821
- Parm1: (TS20, RNA in situ) PMID:20436479; (TS22, RNA in situ) PMID:20436479; 1 more
- Dmtf1: (TS23, RNA in situ) PMID:16602821
- Metrnl: (TS23, RNA in situ) PMID:16602821
- Pacsin3: (TS23, RNA in situ) PMID:16602821
- Cpsf4l: (TS23, RNA in situ) PMID:16602821

Further genes annotated to more specific terms (162):
Sox3, Prc1, AI606473, Msi1, Cdca7, Sp5, Sfta3, Nme1, Klf13, Plag1, Col4a1, Hmga2, Creb1, Aldh1l1, Mafb, Syt6, Tcf4, Slc2a1, Gucy1b1, 4833420G17Rik, Ina, St18, Myt1, Map2k5, Gpr26,
Actb, Dact1, Prokr1, Hs2st1, Mtrex, Nrarp, C2cd3, Btbd9, Peg3, E2f1, Ezr, Tle4, Gbx2, Pou3f3, Slc8a1, Cxcl14, Nlk, Fgf7, Mir224, Ctcf, Lgr4, Prok2, Mest, Lnx2, Prr14l,
Tal2, Ube2c, Id3, Vma22, Metrn, Pdgfrb, Atp7a, Sp9, Acad9, Ikzf2, Eme2, Arfgef2, Nos2, Foxj1, Paip1, Sox10, Galc, Sowaha, Fras1, Ttyh1, Rprm, Cenpf, Tox3, Aif1, Mpped2,
Zdhhc2, Rack1, Slit1, Limk2, Npy, Pitrm1, Srcin1, Tead1, Sox2, Lsm8, Ano6, Lmo1, Gns, Epop, Glcci1, Sema5b, Sox6, Ikzf1, Srr, Shtn1, Zcchc24, Lrrc14, Rtn1, Rxra, Zfp536,
Sox1, Cep152, Slc1a3, Tmem130, Fgf3, Pkdcc, Cntnap2, Mapk8, Arl4d, Zic5, Bcan, Akr1b8, Ddah1, Rhoa, B3galt6, Pard6a, Tac1, Rara, Ptx3, Pcna, Tsc22d4, Spire2, Tshz1, Mab21l1, Tubg2,
Tmem267, Lncbar, Stmn2, Tubg1, Rbm28, Shisa2, Mir200a, Shb, Tshz2, Gadd45g, Tle3, Nrg3, Mapt, Tiam2, Fezf1, Asb4, Prdx2, Ube2i, Cited2, Rapgef5, Dach2, Celsr1, Rnf20, Mt3, Prickle1,
Ptprd, Diaph1, Cul5, Ap4m1, Mir124a-1hg, Gucy1a1, Acaa2, Zswim5, Ildr2, Prdm16, Pcsk1n, Helt
